Mammary gland development pathway - Involution (Stage 4 of 4)
Homo sapiens, miEAA, miRPathDB WikiPathways mature

microRNAs (38):
- hsa-miR-106a-5p
- hsa-miR-106b-5p
- hsa-miR-125a-5p
- hsa-miR-135a-5p
- hsa-miR-148a-3p
- hsa-miR-151a-5p
- hsa-miR-155-5p
- hsa-miR-15b-5p
- hsa-miR-17-5p
- hsa-miR-19a-3p
- hsa-miR-200a-3p
- hsa-miR-203a-3p
- hsa-miR-20a-5p
- hsa-miR-21-5p
- hsa-miR-214-3p
- hsa-miR-223-3p
- hsa-miR-23a-3p
- hsa-miR-25-3p
- hsa-miR-29b-3p
- hsa-miR-302a-5p
- hsa-miR-30a-5p
- hsa-miR-30c-5p
- hsa-miR-30d-5p
- hsa-miR-323a-3p
- hsa-miR-330-3p
- hsa-miR-34a-5p
- hsa-miR-34c-5p
- hsa-miR-4473
- hsa-miR-451a
- hsa-miR-4720-3p
- hsa-miR-4804-3p
- hsa-miR-491-5p
- hsa-miR-5197-5p
- hsa-miR-520f-3p
- hsa-miR-622
- hsa-miR-6765-5p
- hsa-miR-9-3p
- hsa-miR-92a-1-5p
